# erythrocytic

Organism: Homo sapiens
Source: Harmonizome dataset GeneRIF Biological Term Annotations
Set type: biological term
Association: gene-biological term associations from literature-supported statements describing functions of genes
Measurement: association by literature curation

Genes (7):
- ACKR1 (atypical chemokine receptor 1 (Duffy blood group))
- AGT (angiotensinogen)
- CD55 (CD55 molecule (Cromer blood group))
- CD59 (CD59 molecule (CD59 blood group))
- G6PD (glucose-6-phosphate dehydrogenase)
- GPX1 (glutathione peroxidase 1)
- KLF1 (KLF transcription factor 1)
